Relations of Homo sapiens SNF8 in curated interaction databases, through Pathway Commons

SNF8 interacts with ACBD3 (BioGRID) [PMID 22863883]; ADORA1 (IntAct/BioGRID) [PMID 21988832]; AKAP9 (IntAct/BioGRID) [PMID 32296183]; APEX1 (BioGRID) [PMID 28986522]; BCAT1 (BioGRID) [PMID 22863883]; BPIFB1 (BioGRID) [PMID 33961781]; C19orf38 (BioGRID) [PMID 33961781]; C6orf62 (BioGRID) [PMID 33961781]; CASP6 (IntAct) [PMID 32814053]; CENPM (BioGRID) [PMID 33961781]; CFTR (IntAct) [PMID 36012204]; CHMP6 (BIND/BioGRID) [PMID 14505570, 16371348, 33961781]; CLP1 (IntAct/BioGRID) [PMID 32296183]; CT55 (IntAct/BioGRID) [PMID 32296183]; DNAJB6 (IntAct) [PMID 32814053]; DUS3L (BioGRID) [PMID 22863883]; DVL2 (IntAct/BioGRID/HPRD) [PMID 16189514]; EFTUD2 (BioGRID) [PMID 22863883]; ELL (IntAct/BioGRID/HPRD) [PMID 10419521, 19819239]; FANCL (IntAct/BioGRID) [PMID 32296183]; GLYCTK (IntAct/BioGRID) [PMID 32296183]; GOLGA2 (IntAct/BioGRID) [PMID 25416956]; GSX1 (BioGRID) [PMID 33961781]; GTF2E1 (BioGRID) [PMID 22863883]; GTF2F1 (BioGRID) [PMID 22863883].
SNF8 interacts with HARS1 (BioGRID) [PMID 22863883]; HAT1 (BioGRID) [PMID 26344197]; JCHAIN (BioGRID) [PMID 33961781]; KDM1A (IntAct/BioGRID) [PMID 23455924]; KLF11 (IntAct) [PMID 32814053]; LAMP2 (IntAct) [PMID 32814053]; LTF (BioGRID) [PMID 33961781]; MCM2 (IntAct/BioGRID) [PMID 19819239]; METTL14 (BioGRID) [PMID 22939629]; MTA2 (BioGRID) [PMID 35831314]; NAA15 (BioGRID) [PMID 35831314]; NIF3L1 (IntAct/BioGRID) [PMID 16189514]; NUDCD3 (BioGRID) [PMID 22939629]; PARP1 (BioGRID) [PMID 35831314]; PGRMC2 (HPRD) [PMID 16189514]; POLB (BioGRID) [PMID 35831314]; POLR2A (IntAct) [PMID 19819239]; PPIB (BioGRID) [PMID 33961781]; PRKDC (BioGRID) [PMID 35831314]; PRMT6 (IntAct/BioGRID) [PMID 23455924]; PRPF40A (IntAct) [PMID 32814053]; PSMD3 (BioGRID) [PMID 26344197]; RABGAP1L (BioGRID) [PMID 35320721]; RAN (IntAct) [PMID 32814053]; RBP1 (BioGRID) [PMID 19819239].
SNF8 interacts with RELA (BioGRID) [PMID 35831314]; RILP (BioGRID) [PMID 17010938]; RPUSD2 (BioGRID) [PMID 22863883]; SLC45A4 (BioGRID) [PMID 33961781]; SMAD2 (BioGRID) [PMID 35831314]; SMAD3 (BioGRID) [PMID 35831314]; SMARCD1 (IntAct/BioGRID) [PMID 32296183]; STAU1 (IntAct) [PMID 22978549]; SUOX (IntAct/BioGRID) [PMID 32296183]; SUV39H2 (IntAct/BioGRID) [PMID 23455924]; TLN2 (BioGRID) [PMID 26344197]; TNPO2 (BioGRID) [PMID 35271311]; TRIM54 (IntAct/BioGRID) [PMID 25416956, 32296183]; TSG101 (BIND/BioGRID/HPRD) [PMID 14505570, 16973552]; TTC1 (BioGRID) [PMID 22863883]; TXLNA (IntAct/BioGRID) [PMID 32296183]; UBA6 (BioGRID) [PMID 26344197]; UBE3B (BioGRID) [PMID 35271311]; UBL7 (BioGRID) [PMID 26344197]; VAC14 (IntAct/BioGRID) [PMID 25416956, 29892012]; VPS25 (BIND/IntAct/BioGRID/HPRD) [PMID 14505570, 16189514, 16371348, 16973552, 17010938, 21516116 and 8 more]; VPS28 (BioGRID) [PMID 18539118]; VPS36 (BIND/IntAct/BioGRID) [PMID 14505570, 16371348, 16973552, 17010938, 18539118, 26344197 and 5 more]; WDR12 (BioGRID) [PMID 22863883]; XRCC6 (BioGRID) [PMID 35831314].
SNF8 interacts with YWHAE (BioGRID) [PMID 16260042].
SNF8 is in a complex with VPS25 (IntAct/CORUM) [PMID 14519844, 14681455, 18539118, 24034610, 24456136, 25150593 and 1 more]; VPS36 (IntAct/CORUM) [PMID 14519844, 14681455, 18539118, 24034610, 24456136, 25150593 and 1 more].